ZNF653 (zinc finger protein 653)
Homo sapiens, ChEA3 tissue library, lymphatic

Content: genes co-expressed with the factor in samples of this tissue

Co-expressed genes (300):
TLE5 UBE2M CCDC61 XAB2 ZNF517 STX4 PPP1R3F DAZAP1 PTOV1 CLASRP MIR1199 FXR2 PLCG1 RPL28 MAP7D1 PSD SH3GL1P3 CCDC124 MARK4 INO80B SLC35D2 ANKZF1 TRAV8-2 RP11-343C2.11 VASP
AUP1 RANGAP1 TEX264 ZNF777 TRAV16 LMTK3 ASIP SUGP1 ATRIP GPX4 ACTR5 RPS16 ADAMTSL5 ANXA11 SYN1 CD81 LDB1 MAPKAPK2 C3 RP11-296A16.1 PFN4 PCSK4 EPO PRMT1 RNF130
PABPN1L GET3 ATP6V0C C11orf52 IFFO1 ARPC4-TTLL3 MAPRE3 TH ZNF833P ECSIT S100A6 LRRC23 NTHL1 TJAP1 RP11-146E13.5 FUBP3 DEFB124 MYL2 RASGEF1C RP11-497J7.2 SPMIP6 RP5-874C20.8 IGHV5-51 INMT-MINDY4 SCNN1D
SPAG4 RP11-730G20.2 ZDHHC7 PGC AMPD1 FGF16 PTPRA IGLV8-61 THPO NELFB PMM1 FRMPD4 PTPN23 GAL3ST1 FKBP8 RNF25 MCF2 CNOT3 LYG1 CFAP46 RARRES2 FCN3 RP11-578F21.6 PEX14 ZNF513
MFSD12 RNF167 TRIM28 PTPRN S100A9 LA16C-60H5.7 SLN KCNQ4 OVGP1 UNC45B PRDX5 CCDC154 PPAN ILKAP TBC1D10B HCN2 FAIM2 MKX EIF2D PRCC METTL9 LRSAM1 MACO1 UBXN6 MAP3K10
EVI5L AC007192.4 ZNF692 HAGHL POLRMT FAM219A SHARPIN TFPT ZNF76 MTA2 ZNF34 KRABD3 RNF220 IFT27 CC2D1A GLYATL2 TUT1 AQP11 IRX6 PARD6A TMEM255A SH3BP5L XPNPEP2 GUK1 TIMM44
THOP1 BEGAIN TREM2 GMEB2 BEX1 SLC29A2 EBF3 CRELD2 TNNI1 PCYT2 SLC4A3 GFAP INO80E DDRGK1 CCDC9 TMEM59 SGSM3 RUSF1 EBF4 RNPEPL1 LRRC24 TMEM176B SMYD5 MFGE8 MBD2
RRBP1 TM9SF3 HFM1 PPIB CIZ1 SPAG7 LEMD2 TRIM63 HS3ST2 MMP17 UBE2J2 WASHC3 RABAC1 LZTR1 EFHB TGFB1 CHD3 ANKS6 BAP1 PMF1-BGLAP MTIF3 CTB-50L17.10 TRAPPC1 MED24 HYI
CEP164 TNNT2 ATN1 MYF6 MAN1B1 ZBTB17 CTD-2369P2.10 ATP5MF-PTCD1 SERPINF1 COLEC11 TDRD3 GNB2 OSMR ZNF18 DDX24 KAT8 ASB9 SLC2A4RG ULK3 RASGRP2 MAP1LC3C CCDC78 TMIGD3 PARP6 CLTB
DNAAF11 OPTN TMEM219 C11orf68 ZNF239 CARMIL3 SCRIB PPP6R1 RAD23A PCYT1B AIMP1 CCDC92 NCAPH2 DNAJC4 ADCK2 IRF3 TRIM9 ACADVL RAB11FIP3 SNRPD2 OCEL1 ADGRB3 LRRC45 SPATA18 TFAP2E
KRI1 MEN1 CPSF4 CCDC136 NAT9 FZR1 MON1A LRRC56 MYBPC2 KCNK2 PGLS PRPH C7 LOC102724594 CHRDL2 NPM2 HMG20B ZFP37 AC002985.3 ACTN2 ZNF213 ZNF444 HTATIP2 DYRK1B SAT2
RRP36 PPP1R12C EPN1 AKAP8 SLC27A3 DDX23 PTS FKBP7 GTF2F1 RNF215 GRIK5 TAB1 AMPH B4GALNT4 INTS8 RNF31 CCDC159 STMN2 GRIN2C SNAPC4 IPO13 KCTD5 NMB TOP1MT EIF1
